# isocitrate metabolic process (GO:0006102)

Organism: Mus musculus
Source: miEAA, GO Annotations indirect mature

microRNAs (4):
mmu-miR-181a-5p, mmu-miR-425-5p, mmu-miR-340-5p, mmu-miR-34b-5p
